cyclin a1-cdk2 complex
Homo sapiens, Harmonizome dataset COMPARTMENTS Text-mining Protein Localization Evidence Scores

A protein complex consisting of cyclin A1 and cyclin-dependent kinase 2 (CDK2). Cyclins are characterized by periodicity in protein abundance throughout the cell cycle. Cyclin-dependent kinases represent a family of serine/threonine protein kinases that become active upon binding to a cyclin regulatory partner. (Gene Ontology, GO_0097123)

Set type: cellular component
Association: protein-cellular component associations from automated text-mining of biomedical literature
Measurement: association by text-mining

Genes (8):
- PROCA1 (protein interacting with cyclin A1)
- CCNA1 (cyclin A1)
- INCA1 (inhibitor of CDK, cyclin A1 interacting protein 1)
- GPS2 (G protein pathway suppressor 2)
- CCNA2 (cyclin A2)
- CDK2 (cyclin dependent kinase 2)
- GNA15 (G protein subunit alpha 15)
- GNA11 (G protein subunit alpha 11)
